Organism: Mus musculus
Source: Alliance of Genome Resources disease annotations
Evidence codes: IEA electronic annotation; TAS traceable author statement

Associated genes (1):
- Alx1 (ALX homeobox 1): implicated, TAS (Alx1<em1Jian>) PMID:35127681 | implicated via orthology, IEA based on ALX1 (Hsa), alx1 (Dre)

Disease: frontonasal dysplasia 3
A frontonasal dysplasia that has material basis in homozygous mutation in the ALX1 gene on chromosome 12q21.
Identifier: DOID:0081047
Synonyms: ALX1-RELATED CONDITION; FND3; FRONTONASAL DYSPLASIA - SEVERE MICROPHTHALMIA - SEVERE FACIAL CLEFTING SYNDROME
Parent terms: is a autosomal recessive disease; is a frontonasal dysplasia; is a intellectual disability; is a microphthalmia; is a cleft palate; is a Hypertelorism
